# endoplasmic reticulum distribution: decreased

Organism: Saccharomyces cerevisiae S288C
Source: Saccharomyces Genome Database phenotype annotations

The localization and placement of endoplasmic reticulum (ER) within a cell or between separating cells.

Genes whose perturbation gives this phenotype (2):
- HOG1 (mitogen-activated protein kinase HOG1): null, classical genetics PMID:22882253
- SNF1 (AMP-activated serine/threonine-protein kinase catalytic subunit SNF1): null, classical genetics PMID:22882253
